Gene list: JVE127
Species: Homo sapiens
Database: Harmonizome dataset DepMap CRISPR Gene Dependency
Description: Mucinous Adenocarcinoma of the Colon and Rectum cell line (Cancer Dependency Map)
Link: https://depmap.org/portal/cell_line/ACH-002659
Set type: cell line
Association: gene-cell line associations by sensitivity of cell line to gene knockdown
Measurement: relative cell proliferation

Genes (468):
LRP6, GSK3B, FCHO1, H2BC7, GSKIP, GATA6, SATB2, HYCC2, AGR2, RDH10, DNAJC25, TREX1, MAPK7, KLF2, ADK, TIGIT, LIPT2, SLC31A2, LYPD3, GEN1, DGAT2, UNC80, MBD2, ARHGAP26, MBOAT4,
PHF2, OR52N1, SMC1B, LRP5, GLUL, LGALSL, FAM181B, RTKN, STRIP2, KAT6B, TTLL9, RGS7BP, TRAF7, CCL5, AMT, FAHD1, COQ10B, KRT6C, MAP2K1, HEATR5B, FLVCR1, MAP3K2, ID2, RBM47, RALGAPB,
ANKRD18A, BCAT2, RNF115, OR1L1, TUT4, CCDC40, VWA1, OR5M8, KRT34, ALKBH3, DUSP4, ZNF680, AKR1B1, TRIM62, PCP2, ADI1, ANAPC16, STAM, ABLIM2, TMEM229A, HTN3, ADCK5, AP4E1, GNS, SHF,
POTEE, DDX4, SHE, TTC19, USP11, DCAF8, TRIM8, ERP29, MAPK6, ANTKMT, THAP3, SLC6A9, GNE, IGSF3, ZNF410, PHLDA3, BAG1, TP53INP1, THSD1, SOX4, C2orf69, PLS1, FAM110C, PRDM6, SPOCK2,
BRAF, TMEM151B, MGA, PRPS1L1, OCRL, HOXA13, NRG1, MYNN, TCF7L2, BARX1, ADAM22, OR5A2, THBS1, RAB18, ALG6, TTC9, NFATC4, POFUT2, GAB4, SLC35A1, APOA4, UCP3, TMEM222, H1-3, ACTRT3,
SLC25A22, KHNYN, YWHAH, MED13, CABP7, OR6B3, MTNR1B, MAP2K5, GDF5, AQP5, CEP68, PDHB, TLN2, TDP1, MSH3, MAP4K4, ATP2B1, COX16, AP2A2, PPIAL4G, IGFBP4, SH2D4A, XCL2, TUBB6, DBX2,
CMAS, MDH2, C1orf52, FIRRM, RNF215, TMEM63C, IGDCC4, CLDN20, MTA2, KRCC1, SEL1L3, CRLF3, CTNNB1, PPCDC, UBE2J2, IQCF6, SLA, RNF157, TXNDC15, OR8J3, CCDC32, CX3CL1, SSH3, TMEM129, GALNT6,
EIF2AK3, SPOP, COMTD1, DNAAF6, THEM6, RAB11A, ZNF638, SNX20, TTC7A, SDHAF1, DCSTAMP, BOD1L1, UQCC5, TMEM174, ISM1, LIPT1, GPRIN2, MGST2, WDR93, ZBTB7A, OTUD7B, IL36RN, RPEL1, SREK1, DVL1,
MAP1B, FDX1, TEDDM1, INO80C, FOXO3B, CTNNBIP1, SYNPO, MSS51, RMDN1, KRT85, PBK, NEUROG3, ELAVL4, CD1C, CA12, WASF2, C11orf91, RNASEH2A, GABBR2, CCL18, EIF2AK2, UPB1, IL23A, BTG1, AXIN2,
LY75, SEZ6L, TTC14, DGLUCY, KCNS1, ACOT12, TBC1D20, WWP1, SPCS1, CNOT6L, ERI3, KLRG2, DCPS, CA4, ANXA8L1, KSR1, RBM34, RNASEH2C, RLF, ACBD4, FZD5, SLC20A1, FNDC3A, AQP3, CNTN3,
ELAVL1, PIP5K1B, MTAP, ALDH9A1, NAGA, CS, GSTM3, HNRNPF, ZBTB37, APLNR, MPP2, DUSP21, EIF5AL1, H2AC1, ANKRD35, CRLF1, HDIP1, SLC25A23, GATC, CEL, TMEM37, PIP4P2, SNX29, PLA1A, MAGT1,
NRBP2, NTN4, GLYATL1, PDHX, SOX9, HOXB4, ACAD11, HNF4A, AGO4, ZBTB24, ROPN1, NPM3, PTRH1, ZNF619, H3C11, HECTD2, AMH, IRF2BP1, KEAP1, UAP1, FDXACB1, NPTX1, MANF, ATP6V0E1, BAZ2A,
POU3F1, LGMN, ACMSD, PGPEP1, OSBPL9, TSC2, DNAAF3, PAQR8, FH, PDZRN3, MYOF, S100A11, PPP6R1, FEM1B, SLC9A3, BEND3, NHLH2, NMB, APC, JPH3, C1orf159, CEP43, PPCS, TBC1D16, ERAP1,
PLEKHN1, STK24, SDHA, BZW1, ACTR5, RB1CC1, LRRC17, NECTIN2, BTBD17, NPRL2, THAP8, MARCHF4, KLHL18, ZMYM3, DSG4, TESK1, GGACT, UBR2, XYLB, RABIF, TNFSF9, OR8I2, LNPK, SLC5A2, IGFBP6,
AP4B1, SCAF4, CMTM6, RXYLT1, DGUOK, IGSF23, DDAH1, PARP6, EIF3K, CPA5, TOP3B, ACACA, GOLGA7, PLEKHA6, FNBP1L, ZNF554, RAD51B, MAPKAPK5, CARNS1, MTUS2, NME7, CD63, PELI3, TAPBP, FURIN,
NOMO2, GCSH, TBX4, PXMP4, STT3A, TGM5, ATP13A1, SLC7A1, SP1, MMAB, MAP7D1, GGA3, STUB1, MIXL1, EXOC2, RAB2A, EPS15, BAG4, ASGR1, MCTS1, SMIM5, CMTM4, PRMT2IP, EPSTI1, PDHA1,
IFI27, IGF1R, SDCBP2, RPIA, PCMTD1, ENOX2, IL16, KIF24, UXS1, INSC, RUNDC3B, IRS2, DAPK1, RSPH9, AP3B2, MTHFD1, EBAG9, PPP6C, DLAT, TASOR, RELCH, ATXN1L, TMEM185A, PARP12, MZB1,
SFXN4, TMEM163, LIG3, DHODH, PPP5C, GJB4, ZNF740, RECK, CACNG5, NKX6-3, DRAP1, FAM89A, PTAR1, TKTL2, CEP89, SFTPA2, FRA10AC1, CPD, DPF1, SFTA2, RRH, GNAZ, MRPS9, GLIS2, ACER3,
GAL3ST4, ADCY1, IER3IP1, FLII, PRMT3, POLG2, PLPPR1, ARHGEF25, EPO, PIGC, STXBP3, PARL, SVEP1, CELF4, DLD, DCAKD, SLC38A1, GGT5
